Disease: duodenum disease
Species: Mus musculus
Database: Alliance of Genome Resources disease annotations
Description: An intestinal disease that is located in the duodenum.
Identifier: DOID:4072
Synonyms: duodenal disease; duodenal diseases; duodenum disorder
Parent terms: is a intestinal disease
Child terms with annotated genes: peptic ulcer disease (73); Duodenal Neoplasms (2)
Evidence codes: IEA electronic annotation

Associated genes (1):
- Trpa1 (transient receptor potential cation channel, subfamily A, member 1): implicated via orthology, IEA based on Trpa1 (Rno)

Further genes annotated to more specific terms (75):
- Aco1 (aconitase 1)
- Ada (adenosine deaminase)
- Agt (angiotensinogen)
- Alb (albumin)
- Angpt1 (angiopoietin 1)
- Angpt2 (angiopoietin 2)
- Bad (BCL2-associated agonist of cell death)
- Bcl2 (B cell leukemia/lymphoma 2)
- Bcl2l1 (BCL2-like 1)
- Bmp4 (bone morphogenetic protein 4)
- Casp3 (caspase 3)
- Cat (catalase)
- Cblif (cobalamin binding intrinsic factor)
- Ccl5 (C-C motif chemokine ligand 5)
- Cftr (CF transmembrane conductance regulator)
- Cldn3 (claudin 3)
- Cldn4 (claudin 4)
- Cnr1 (cannabinoid receptor 1)
- Col18a1 (collagen, type XVIII, alpha 1)
- Cyp2c29 (cytochrome P450, family 2, subfamily c, polypeptide 29)
- Cyp2c37 (cytochrome P450, family 2. subfamily c, polypeptide 37)
- Cyp2c38 (cytochrome P450, family 2, subfamily c, polypeptide 38)
- Cyp2c39 (cytochrome P450, family 2, subfamily c, polypeptide 39)
- Cyp2c50 (cytochrome P450, family 2, subfamily c, polypeptide 50)
- Egf (epidermal growth factor)
- Egfr (epidermal growth factor receptor)
- F11r (F11 receptor)
- F13a1 (coagulation factor XIII, A1 subunit)
- Fas (Fas cell surface death receptor)
- Fasl (Fas ligand)
- Fgf2 (fibroblast growth factor 2)
- Fos (Fos proto-oncogene, AP-1 transcription factor subunit)
- Foxo4 (forkhead box O4)
- Gsr (glutathione reductase)
- H2-Eb1 (histocompatibility 2, class II antigen E beta)
- H2-Eb2 (histocompatibility 2, class II antigen E beta2)
- Hmox1 (heme oxygenase 1)
- Hpgd (hydroxyprostaglandin dehydrogenase 15 (NAD))
- Hrh3 (histamine receptor H3)
- Idua (iduronidase, alpha-L)
- Igf1r (insulin-like growth factor I receptor)
- Il13 (interleukin 13)
- Il25 (interleukin 25)
- Il27 (interleukin 27)
- Il33 (interleukin 33)
- Il5 (interleukin 5)
- Mapk1 (mitogen-activated protein kinase 1)
- Mapk3 (mitogen-activated protein kinase 3)
- Men1 (multiple endocrine neoplasia 1)
- Mmp13 (matrix metallopeptidase 13)
- Mmp2 (matrix metallopeptidase 2)
- Mmp3 (matrix metallopeptidase 3)
- Mmp9 (matrix metallopeptidase 9)
- Muc5ac (mucin 5, subtypes A and C, tracheobronchial/gastric)
- Muc6 (mucin 6, gastric)
- Nos3 (nitric oxide synthase 3, endothelial cell)
- Oxt (oxytocin)
- Oxtr (oxytocin receptor)
- Pole (polymerase (DNA directed), epsilon)
- Psmb9 (proteasome (prosome, macropain) subunit, beta type 9 (large multifunctional peptidase 2))
- Ptger1 (prostaglandin E receptor 1 (subtype EP1))
- Ptges (prostaglandin E synthase)
- Ptgs2 (prostaglandin-endoperoxide synthase 2)
- Slc11a2 (solute carrier family 11 (proton-coupled divalent metal ion transporters), member 2)
- Sst (somatostatin)
- Stat3 (signal transducer and activator of transcription 3)
- Tek (TEK receptor tyrosine kinase)
- Tff1 (trefoil factor 1)
- Tfrc (transferrin receptor)
- Timp1 (tissue inhibitor of metalloproteinase 1)
- Tjp1 (tight junction protein 1)
- Tnf (tumor necrosis factor)
- Trpv1 (transient receptor potential cation channel, subfamily V, member 1)
- Vdr (vitamin D (1,25-dihydroxyvitamin D3) receptor)
- Vegfa (vascular endothelial growth factor A)
